Organism: Mus musculus
Source: miEAA, GO Annotations indirect mature

microRNAs (19):
- mmu-miR-10a-5p
- mmu-miR-10b-5p
- mmu-miR-149-5p
- mmu-miR-15a-5p
- mmu-miR-181a-5p
- mmu-miR-1953
- mmu-miR-298-5p
- mmu-miR-301b-3p
- mmu-miR-3057-3p
- mmu-miR-3082-5p
- mmu-miR-3090-3p
- mmu-miR-3100-5p
- mmu-miR-362-5p
- mmu-miR-384-3p
- mmu-miR-425-5p
- mmu-miR-450b-3p
- mmu-miR-466l-3p
- mmu-miR-5113
- mmu-miR-686

microRNA set: pharynx development (GO:0060465)
